# FOXK1

Organism: Homo sapiens
Source: Enrichr library BioPlex 2017
Set type: proteins that physically interact with the named protein or belong to its complex
Resource: http://bioplex.hms.harvard.edu/

Genes (20):
- IKZF1 (IKAROS family zinc finger 1)
- RABGGTB (Rab geranylgeranyltransferase subunit beta)
- TNFRSF1A (TNF receptor superfamily member 1A)
- TRAK2 (trafficking kinesin protein 2)
- GPS2 (G protein pathway suppressor 2)
- AHCYL2 (adenosylhomocysteinase like 2)
- ZBTB39 (zinc finger and BTB domain containing 39)
- TP63 (tumor protein p63)
- TULP3 (TUB like protein 3)
- IRF2 (interferon regulatory factor 2)
- TFAP4 (transcription factor AP-4)
- RBBP7 (RB binding protein 7, chromatin remodeling factor)
- KLHDC3 (kelch domain containing 3)
- ZNF428 (zinc finger protein 428)
- PDGFRB (platelet derived growth factor receptor beta)
- HDAC1 (histone deacetylase 1)
- MYCL (MYCL proto-oncogene, bHLH transcription factor)
- ASXL2 (ASXL transcriptional regulator 2)
- SINHCAF (SIN3-HDAC complex associated factor)
- DVL3 (dishevelled segment polarity protein 3)
